# T cell activation

Organism: Homo sapiens
Source: Gene Ontology annotations
Aspect: biological process
Evidence codes: IBA biological aspect of ancestor; IDA direct assay; IEA electronic annotation; IEP expression pattern; IGI genetic interaction; IMP mutant phenotype; IPI physical interaction; ISS sequence or structural similarity; NAS non-traceable author statement; TAS traceable author statement

The change in morphology and behavior of a mature or immature T cell resulting from exposure to a mitogen, cytokine, chemokine, cellular ligand, or an antigen for which it is specific.

Genes annotated directly (55):
- ADA (adenosine deaminase): involved in, IDA PMID:7594462; IBA
- CASP8 (caspase 8): involved in, TAS PMID:18309324
- CD2 (CD2 molecule): involved in, TAS PMID:2471997
- CD27 (CD27 molecule): involved in, IDA PMID:28011863
- CD276 (CD276 molecule): involved in, IDA PMID:18650384
- CD28 (CD28 molecule): involved in, IGI with IL4 PMID:18337562; IDA PMID:23918985; IBA
- CD38 (CD38 molecule): involved in, IDA PMID:11689561
- CD3E (CD3 epsilon subunit of T-cell receptor complex): involved in, NAS PMID:12110186
- CD3G (CD3 gamma subunit of T-cell receptor complex): involved in, NAS PMID:12407027
- CD44 (CD44 molecule (IN blood group)): involved in, IDA PMID:7528188
- CD7 (CD7 molecule): involved in, TAS PMID:11485208
- CD70 (CD70 molecule): involved in, IDA PMID:28011863; IDA PMID:8387892; IBA; IEA
- CD80 (CD80 molecule): involved in, IDA PMID:23918985
- CD86 (CD86 molecule): involved in, IDA PMID:7527824
- CD8A (CD8 subunit alpha): involved in, IDA PMID:17145893; NAS PMID:9830036; IEA
- CD8B (CD8 subunit beta): involved in, IDA PMID:17145893; NAS PMID:9830036
- CLEC7A (C-type lectin domain containing 7A): involved in, TAS PMID:11567029
- CUL4A (cullin 4A): involved in, IDA PMID:34065512
- DCAF12 (DDB1 and CUL4 associated factor 12): involved in, IDA PMID:34065512
- DDOST (dolichyl-diphosphooligosaccharide--protein glycosyltransferase non-catalytic subunit): involved in, IDA PMID:9642163
- DPP4 (dipeptidyl peptidase 4): involved in, IDA PMID:7594462
- FKBP1A (FKBP prolyl isomerase 1A): involved in, NAS PMID:1696686
- FOXP3 (forkhead box P3): involved in, IDA PMID:15466453
- GRB2 (growth factor receptor bound protein 2): involved in, IDA PMID:7568038
- HSPD1 (heat shock protein family D (Hsp60) member 1): acts upstream of or within, IDA PMID:15371451; IDA PMID:17164250; IDA PMID:18256040 | involved in, IBA
- ICOSLG (inducible T cell costimulator ligand): involved in, NAS PMID:11983910
- IL4 (interleukin 4): involved in, IGI with CD28 PMID:18337562
- IRF4 (interferon regulatory factor 4): involved in, NAS PMID:12374808
- ITK (IL2 inducible T cell kinase): involved in, TAS PMID:12186560; IEA
- KIF13B (kinesin family member 13B): involved in, NAS PMID:12496241
- LAT (linker for activation of T cells): involved in, IDA PMID:11368773; TAS PMID:12186560
- LCK (LCK proto-oncogene, Src family tyrosine kinase): involved in, IDA PMID:38354704
- LTBR (lymphotoxin beta receptor): involved in, NAS PMID:37167762
- MOV10 (Mov10 RNA helicase): involved in, ISS
- NCK1 (NCK adaptor protein 1): involved in, IMP PMID:12110186
- NCK2 (NCK adaptor protein 2): involved in, NAS PMID:12110186
- NLRC3 (NLR family CARD domain containing 3): involved in, IEP PMID:15705585
- NOC4L (nucleolar complex associated 4 homolog): involved in, ISS; IEA
- PDCD5 (programmed cell death 5): involved in, IPI with FOXP3 PMID:24012345
- PECAM1 (platelet and endothelial cell adhesion molecule 1): involved in, IDA PMID:11259373
- PIK3CD (phosphatidylinositol-4,5-bisphosphate 3-kinase catalytic subunit delta): involved in, TAS PMID:20940048
- PIK3CG (phosphatidylinositol-4,5-bisphosphate 3-kinase catalytic subunit gamma): involved in, TAS PMID:17290298
- PPP3CA (protein phosphatase 3 catalytic subunit alpha): involved in, TAS PMID:11005320
- PPP3CB (protein phosphatase 3 catalytic subunit beta): involved in, TAS PMID:11005320
- PTPN6 (protein tyrosine phosphatase non-receptor type 6): involved in, IDA PMID:38354704
- PTPRC (protein tyrosine phosphatase receptor type C): involved in, TAS PMID:12354383
- RAB29 (RAB29, member RAS oncogene family): involved in, IMP PMID:26021297
- RASGRP1 (RAS guanyl releasing protein 1): involved in, IMP PMID:27776107; IMP PMID:29155103; IBA
- RBX1 (ring-box 1): involved in, IDA PMID:34065512
- SLA2 (Src like adaptor 2): acts upstream of, IDA PMID:11891219 | involved in, IEA
- SOS1 (SOS Ras/Rac guanine nucleotide exchange factor 1): involved in, IDA PMID:7737275
- TNFSF14 (TNF superfamily member 14): involved in, NAS PMID:12393901; NAS PMID:37167762
- TRAF2 (TNF receptor associated factor 2): involved in, IDA PMID:38354704
- TREML2 (triggering receptor expressed on myeloid cells like 2): involved in, IDA PMID:18650384; IBA
- ZAP70 (zeta chain of T cell receptor associated protein kinase 70): involved in, TAS PMID:20135127; IDA PMID:38614099

Genes annotated directly: involved in, IEA (4):
GJA1 ITGAL SMAD3 TRAF3IP2

Genes annotated directly: involved in, IBA (9):
CD84, HSH2D, SH2D2A, SLAMF9, SLAMF6, CEACAM21, LY9, SLAMF7, CD4

Complexes and other annotated entities (2):
- CD8alpha-beta complex: involved in, IDA PMID:17145893
- TNFSF14-LTBR receptor complex: involved in, NAS PMID:37167762

Further genes annotated to more specific terms (195):
CXADR, CCL21, PSMB11, TBK1, ADAM17, HMGB1, MEN1, PLXNA1, BTNL3, ASCL2, CD74, PSMA6, IFNA4, CHD7, ZFPM1, ICAM3, RSAD2, EIF2AK4, ICAM1, IFNA6, IFNW1, CRTAM, TMEM98, TRAC, TYROBP,
SPI1, KAT7, NFE2L2, CD209, LEP, AIRE, IFNA10, IFNA17, STOML2, AP3B1, SEMA4A, PTCRA, IL21, TCF7, RAG2, HLA-A, TOX, NCR3, BAG6, CTPS1, KLRC1, NHEJ1, TNFSF4, STXBP2, PSMA4,
PSMB9, STX11, MICB, PRDM16, TBX21, RORA, PSMA2, IKZF3, ANXA1, ZBTB46, LGALS9, CEBPB, SOX4, THEMIS, GPHRB, LEF1, GATA3, KLRF1, MICA, JAK1, DOCK8, BTN3A1, RHOA, CCR6, PSMB8,
LIG4, LILRB1, PSMB3, SNAP23, TNFSF8, LFNG, NFATC3, IL10, BATF, NKG7, SCART1, SHH, CLEC2D, NCR3LG1, CCL19, JAG2, TNFSF18, NFKBIZ, PSMB4, SLC11A1, IL12B, ZBTB16, CD3D, IFNB1, LEPR,
IL6R, SPN, PSMA7, PSMA3, PSMB1, GLI3, ATP7A, CD247, MDK, SEMA6D, INS, FOXP1, TRBC1, ENTPD7, IFNA16, IFNE, PDP2, VAMP8, ZFP36L1, DLL4, PRR7, HLA-E, SOX13, RABL3, EBI3,
RORC, FOXN1, FADD, MYB, IL18, PIK3R1, TNFRSF14, TRDC, IFNK, SCRIB, ZFP36L2, CD1D, TGFB1, IFNA5, CDH26, F2RL1, LCP1, CRACR2A, TNFRSF4, IL18RAP, IFNA7, GPR183, PTPN2, PIK3R3, CLEC2A,
IL18R1, PIK3R2, CLEC4A, RHOH, ATF2, PSMA1, STAT3, CTSL, EOMES, ICOS, LMBR1L, PTPN22, IFNA2, BTNL8, IL6, IL6ST, RAG1, MR1, JAML, KMT2A, IL2, TRGC1, MTOR, IFNA8, PSMB10,
ZBTB7B, ELF4, ZBTB35, GPHRA, PTGER4, TRBC2, STAT4, PSMA5, CLEC2B, MSN, RIPK3, USP44, CD1C, TREM2, IFNA21, PSMB2, KIT, IFNA14, SOCS3, CCR7

Identifier: GO:0042110
Synonyms: T lymphocyte activation; T-cell activation; T-lymphocyte activation
Parent terms: is a lymphocyte activation
Child terms with annotated genes: establishment of T cell polarity (6); T cell activation involved in immune response (80); T cell differentiation (137); memory T cell activation (1); T cell proliferation (20); gamma-delta T cell activation (15); alpha-beta T cell activation (99)
